Organism: Homo sapiens
Source: Enrichr library Rare Diseases AutoRIF Gene Lists
Set type: genes associated with a disease
Resource: https://amp.pharm.mssm.edu/geneshot/

Genes (154):
SPTB, THY1, IGF1, UGT1A3, DMPK, PTH, ABCC8, HLA-C, FAU, CLU, CYP1A2, TGFB1, LCAT, RAN, SLC22A7, CYP2C19, ABR, GAL, PGC, FH, VWF, ITCH, MIA, EPB41, CYP2E1,
MPO, OTC, MC2R, UGT1A9, BLVRA, HLA-DQA1, UGT1A1, ABCC3, UGT1A10, HLCS, DDC, CCK, GPI, PPOX, ABCC2, HLA-B, PRKN, HGF, POLK, AIDA, POLE, CACNA1C, UGT1A4, ABCA1, HEXA,
BORA, C3, ABCB4, NTS, STS, PNP, ATPAF1, ABO, ABCC6, BAD, LEPR, CAST, KY, DDT, ERLIN1, SERPINA1, NOX4, ADAR, RAG2, CAD, ATP8B1, CFTR, F7, FAS, APOA1,
NMS, TK2, HBD, CPOX, AGA, ADM, STAR, MARS1, HLA-DRB1, UGT1A6, HNF1A, MARCO, ASL, KIN, CYP1A1, PIP, CRP, COIL, SARS1, AFP, EPB42, LPL, AGT, MAG, IL21R,
SLCO2B1, TK1, PKLR, CD40, ANK1, JAK2, CTNS, SRI, CYP2D6, UGT1A7, EYS, HBA1, NUP153, SLCO1B1, AKR1C2, G6PD, CD4, RECK, SLCO1A2, CGA, ATP11C, BOLL, ABCB11, PIGA, HMOX1,
NAT2, ADAMTS13, SLC4A1, MAL, CD28, MEFV, NODAL, CYP3A5, ACE, SLCO1B3, POMC, CTLA4, CDA, CIC, RHD, ABCG8, HFE, GFAP, APP, TNF, RELA, SPTA1, GPT, HP, C7,
GAN, C2, PELO, CYP3A4

Gene list: Rotor syndrome
